SKA3 (Homo sapiens): relations recorded in curated interaction databases

SKA3 interacts with AAAS (BioGRID) [PMID 33106477]; ABCF2 (BioGRID) [PMID 33106477]; ACOT9 (BioGRID) [PMID 33106477]; ACTR3 (BioGRID) [PMID 33106477]; ANKHD1 (IntAct/BioGRID) [PMID 26496610]; AP3B1 (IntAct/BioGRID) [PMID 26496610]; APP (BioGRID) [PMID 21832049]; ARL6IP4 (BioGRID) [PMID 33106477]; ATP5F1D (BioGRID) [PMID 33106477]; AURKB (BioGRID) [PMID 22371557]; BAG2 (BioGRID) [PMID 33961781]; BAZ1B (BioGRID) [PMID 33106477]; BCAR1 (BioGRID) [PMID 33001583]; BRD2 (BioGRID) [PMID 35271311]; C5orf24 (BioGRID) [PMID 33106477]; CAMSAP2 (BioGRID) [PMID 34079125]; CCDC14 (BioGRID) [PMID 24613305]; CCDC85B (IntAct/BioGRID) [PMID 28514442, 33961781]; CCDC85C (IntAct/BioGRID) [PMID 28514442, 33961781]; CCDC86 (BioGRID) [PMID 33106477]; CCNF (BioGRID) [PMID 36114006]; CDC42BPA (IntAct/BioGRID) [PMID 26496610]; CEP104 (IntAct/BioGRID) [PMID 26638075]; CEP170 (IntAct/BioGRID) [PMID 26638075]; CMSS1 (BioGRID) [PMID 33106477].
SKA3 interacts with CPSF7 (BioGRID) [PMID 33106477]; CSNK1A1 (BioGRID) [PMID 33106477]; CTNNBL1 (BioGRID) [PMID 33106477]; CYLD (BioGRID) [PMID 31762063]; DCTN1 (IntAct/BioGRID) [PMID 26638075, 34079125]; DDX24 (BioGRID) [PMID 33106477]; DDX56 (BioGRID) [PMID 33106477]; DDX6 (BioGRID) [PMID 33106477]; DPM1 (BioGRID) [PMID 33106477]; ECT2 (IntAct/BioGRID) [PMID 26496610]; EGLN3 (BioGRID) [PMID 26972000]; EIF3I (BioGRID) [PMID 33106477]; ESR2 (BioGRID) [PMID 29509190]; FAM120A (BioGRID) [PMID 33106477]; FARSB (BioGRID) [PMID 33106477]; FTL (BioGRID) [PMID 33961781]; GDI2 (IntAct/BioGRID) [PMID 26496610]; GNB4 (BioGRID) [PMID 33106477]; HDAC1 (BioGRID) [PMID 34709266]; HEATR1 (BioGRID) [PMID 33106477]; HMCES (IntAct/BioGRID) [PMID 26496610]; HNRNPUL2 (BioGRID) [PMID 33106477]; HSPA1A (BioGRID) [PMID 32687490, 33961781]; HSPA1B (BioGRID) [PMID 32687490, 33961781]; HSPA2 (BioGRID) [PMID 33961781].
SKA3 interacts with HSPA7 (BioGRID) [PMID 32687490, 33961781]; IGF2BP3 (BioGRID) [PMID 33106477]; IMPDH2 (BioGRID) [PMID 34079125]; INTS5 (IntAct/BioGRID) [PMID 26496610]; KDM1A (BioGRID) [PMID 34709266]; KIAA0753 (IntAct/BioGRID) [PMID 26638075]; KIAA2013 (IntAct/BioGRID) [PMID 26496610]; KIF2A (BioGRID) [PMID 33106477, 34079125]; KPNA1 (BioGRID) [PMID 33106477]; KRT3 (IntAct/BioGRID) [PMID 26496610]; LARS1 (BioGRID) [PMID 33106477]; LEMD2 (BioGRID) [PMID 33106477]; LEMD3 (BioGRID) [PMID 33106477]; LHFPL2 (BioGRID) [PMID 33961781]; LRRCC1 (IntAct/BioGRID) [PMID 28514442, 33961781]; LRRK2 (IntAct/BioGRID) [PMID 29513927]; LUC7L3 (BioGRID) [PMID 33106477]; MAGEB10 (BioGRID) [PMID 33961781]; MAGT1 (BioGRID) [PMID 33106477]; MAP2K1 (IntAct/BioGRID) [PMID 26496610]; MAPRE1 (BioGRID) [PMID 34079125]; MAPRE3 (BioGRID) [PMID 34079125]; MCMBP (BioGRID) [PMID 33106477]; MED4 (IntAct/BioGRID) [PMID 25281560]; MRE11 (BioGRID) [PMID 33106477].
SKA3 interacts with MRPS34 (BioGRID) [PMID 33106477]; MTREX (BioGRID) [PMID 33106477]; MYO5B (IntAct/BioGRID) [PMID 26496610]; NAA40 (BioGRID) [PMID 33916271]; NDC80 (BioGRID) [PMID 28479321]; NFKBIE (IntAct/BioGRID) [PMID 26496610]; NIN (BioGRID) [PMID 33961781]; NOL10 (BioGRID) [PMID 33106477]; NOL4 (IntAct/BioGRID) [PMID 28514442, 32296183, 33961781]; NOL4L (IntAct/BioGRID) [PMID 28514442, 33961781]; NOLC1 (BioGRID) [PMID 33106477]; NUDT5 (BioGRID) [PMID 22939629, 33106477]; NUP133 (BioGRID) [PMID 33106477]; PALLD (IntAct/BioGRID) [PMID 26496610]; PAXIP1 (BioGRID) [PMID 22990118]; PGM2L1 (IntAct/BioGRID) [PMID 26496610]; PHAX (BioGRID) [PMID 35271311]; PHF21A (BioGRID) [PMID 34709266]; PHLDB3 (IntAct/BioGRID) [PMID 26496610]; PIPSL (BioGRID) [PMID 33961781]; PLEKHA4 (BioGRID) [PMID 31091453]; PLK1 (BioGRID) [PMID 33106477]; POC1A (IntAct/BioGRID) [PMID 26638075]; POF1B (BioGRID) [PMID 33961781]; POLR2B (BioGRID) [PMID 33106477].
SKA3 interacts with PPIH (BioGRID) [PMID 33106477]; PPP2R2B (IntAct/BioGRID) [PMID 19156129, 28330616, 33961781]; PPP2R2C (IntAct/BioGRID) [PMID 26186194, 28514442, 33961781]; PPP2R2D (IntAct/BioGRID) [PMID 19156129, 28330616, 28514442, 33961781]; PRPF40A (BioGRID) [PMID 33106477]; PRPS2 (BioGRID) [PMID 33961781]; PTBP3 (IntAct) [PMID 22575643]; PYCR2 (IntAct/BioGRID) [PMID 26186194, 28514442, 33961781]; RBM25 (BioGRID) [PMID 33106477]; RBM28 (BioGRID) [PMID 33106477]; RFC1 (BioGRID) [PMID 33106477]; RGPD3 (BioGRID) [PMID 33106477]; RPL36AL (BioGRID) [PMID 33106477]; RTL8C (IntAct/BioGRID) [PMID 26496610]; SEC13 (BioGRID) [PMID 33106477]; SF3A3 (BioGRID) [PMID 33106477]; SFN (IntAct/BioGRID) [PMID 36931259]; SKA1 (IntAct/BioGRID) [PMID 19360002, 26496610, 28514442, 31515488, 32296183, 33106477 and 1 more]; SKA2 (IntAct/BioGRID) [PMID 19360002, 26496610, 28514442, 33106477, 33961781]; SLTM (BioGRID) [PMID 33106477]; SNRNP70 (BioGRID) [PMID 33106477]; SPC24 (BioGRID) [PMID 22371557]; SPICE1 (IntAct/BioGRID) [PMID 26638075]; SRPK1 (BioGRID) [PMID 33106477]; SS18L1 (BioGRID) [PMID 22371557].
SKA3 interacts with STAG2 (BioGRID) [PMID 33106477]; STK38 (BioGRID) [PMID 33106477]; STUB1 (BioGRID) [PMID 33106477]; THRAP3 (BioGRID) [PMID 33106477]; TIPARP (BioGRID) [PMID 35439318]; TP53BP1 (BioGRID) [PMID 33106477]; TRIM36 (BioGRID) [PMID 34079125]; TUBA1A (BioGRID) [PMID 33106477]; TUBA3C (BioGRID) [PMID 33961781]; TUBG2 (BioGRID) [PMID 33106477]; U2SURP (BioGRID) [PMID 33106477]; UBAP2L (BioGRID) [PMID 33106477]; UBP1 (BioGRID) [PMID 33106477]; UTP14A (BioGRID) [PMID 33106477]; YWHAG (IntAct/BioGRID) [PMID 36931259]; YWHAH (IntAct/BioGRID) [PMID 36931259]; ZC3H7A (BioGRID) [PMID 30995489]; ZDHHC17 (IntAct/BioGRID) [PMID 24705354]; ZFR (BioGRID) [PMID 33106477].
SKA3 is in a complex with SKA1 (IntAct) [PMID 14681455, 21633384, 22483620]; SKA2 (IntAct) [PMID 14681455, 21633384, 22483620].